Organism: Danio rerio
Source: FishEnrichr library GO Biological Process 2018
Set type: genes annotated to a Gene Ontology biological process

Genes (14):
- clp1 (cleavage factor polyribonucleotide kinase subunit 1)
- cpsf1 (cleavage and polyadenylation specific factor 1)
- cpsf3 (cleavage and polyadenylation specific factor 3)
- cpsf6 (cleavage and polyadenylation specific factor 6)
- fip1l1a (factor interacting with PAPOLA and CPSF1a)
- fip1l1b (factor interacting with PAPOLA and CPSF1b)
- nudt21 (nudix hydrolase 21)
- papola (poly(A) polymerase alpha)
- papolg (poly(A) polymerase gamma)
- pcf11 (PCF11 cleavage and polyadenylation factor subunit)
- ssu72 (SSU72 homolog, RNA polymerase II CTD phosphatase)
- tent4a (terminal nucleotidyltransferase 4A)
- tut1 (terminal uridylyl transferase 1, U6 snRNA-specific)
- wdr33 (WD repeat domain 33)

Gene list: mRNA polyadenylation (GO:0006378)
